Gene set: Tonsillar Carcinoma
Species: Homo sapiens
Database: Enrichr library DisGeNET
Set type: genes associated with a disease
Resource: https://www.disgenet.org

Genes (19):
CCNB1, CCR7, CDH1, CDKN2A, EGFR, HIF1A, HPV6AI1, MAGEA2, MAGEA2B, PIK3CA, PIK3CB, PIK3CD, PIK3CG, PRKDC, PTEN, SKP1, TP53, VIM, XRCC5
